# NFIB (nuclear factor I B)

Organism: Homo sapiens
Source: ChEA3 tissue library, ovary
Content: genes co-expressed with the factor in samples of this tissue

Co-expressed genes (300):
CHI3L1, IL22RA2, VPS13D, SFTPD, CAMP, STEAP2, PIGR, IGKV1-27, CHI3L2, A2M, ANTXRL, DENND4C, EHF, SLC15A2, TRPS1, CTC-369M3.1, PATJ, IRF2BP2, RIGI, FREM1, TC2N, TFCP2L1, ANKRD35, GOLGB1, PARP14,
IFI44L, RP11-51E20.1, CADPS2, RNF38, CDR1, GS1-541M1.2, USP54, CEBPA, IGHJ3P, TTC39B, NFIA, ETV6, RICTOR, GDAP2, ARFGEF3, C1orf198, ATF7IP, KDM4C, IGLV3-9, GRIK3, DENND1B, NF1, IGHV3-11, ZBTB20, ARAP2,
AAK1, KB-1562D12.2, IGLJ1, MACF1, VPS13C, ZNF148, XRN1, ARHGAP5, VPS13B, RP11-379F4.1, HACD4, ASH1L, OCLN, HELZ, RALGAPA1, CCDC171, HIVEP1, PHIP, KMT2C, SYNE2, PHF20L1, RPL9P32, HIPK3, IGHV3-21, ITGB8,
ITPR2, FOCAD, RP11-280O24.3, QSER1, PHC3, NAALADL2, CENPC, KIF1B, CHD6, AP000769.1, CLOCK, BIRC6, PROM2, SERTM1, CDC42BPA, LPP, RARRES1, AKAP9, ZBTB41, PARP9, RP1-102G20.4, TNFSF10, TARBP1, RP11-427P5.2, BLTP1,
APOL6, CYP4X1, SMARCA2, UBR5, PRDM2, ARID2, IGKV4-1, GRHL2, BRD10, RNF103, SFT2D2, PCMTD1, ATOSA, LRBA, VTCN1, MUC16, EPB41, ZNF117, CH17-212P11.4, CRYBG3, RP11-129G17.2, ZNF33A, AHR, FRMD4B, RFX3,
RALGAPB, PAIP2B, MPDZ, EFCAB14, OR8X1P, ZNF292, NFASC, DIPK2A, PDE7A, ZNG1A, IFIH1, IFT74, RPL7L1P2, NCOA2, ZC3H11A, CASP1, FNBP1L, KB-1562D12.3, HERC1, UTRN, PUM1, LY75, PSME4, DDX60, RP11-639F1.3,
RP11-655M14.14, TLR3, MYCBP2, OR8G7P, DYRK3, HLA-C, KAT6B, RHPN2, RASEF, BICRAL, EPC1, SCNN1A, IFI44, POU2F1, MYO5C, NSD1, C2CD5, TP53INP1, TAS2R50, NCK1, VAV3, KMT2A, GSAP, CP, DTX3L,
THADA, PLEKHG1, MIA3, MIPEPP2, RP5-926E3.1, TPRG1, ADCYAP1, ARID4B, ENPP7P5, EIF2AK2, CEP70, FGD4, USP34, PLA2R1, NIPBL, DMXL1, VCPIP1, ZBED6, RCAN1, RNF19A, PIAS1, ZHX1, C4A, ZNFX1, ZNF493,
ZDHHC21, RPRD2, CNOT6L, DOCK11, STK3, NDRG1, KMT2E, NR2C2, DNAH14, SLC34A2, HOOK1, SLMAP, LTN1, RP11-432L12.1, DSC3, ANKRD36C, ZNF107, CREBRF, PBRM1, RP11-655M14.4, STAG1, NDUFS5P1, CEBPG, RP6-60B16.1, TBL1XR1,
PTGFR, RBM12B, RSF1, SMG1, ANKRD27, PARP8, MTR, GPBP1L1, GLIS3, ADNP, RIOK3P1, WNK1, IL20RA, WASF5P, IFI6, NKTR, FRY, ARFGEF1, MX1, SUCO, KATNAL2, ELK4, SMG1P3, CXADR, REG1A,
KCTD12, CDH1, AFTPH, OR8B6P, PRRC2C, GCC2, BBX, NYNRIN, ZNF808, CTC-523E23.9, SELENBP1, RAPGEF5, AKAP11, BAZ2B, ARID5B, PDS5B, DCAF10, MSL2, PPM1A, SNX13, ALMS1, ESRP1, RNF24, RP11-740N7.3, PI15,
GBP1, GOLGA4, RP11-301M17.2, IGHV4-39, RP11-494K3.2, MON2, PSIP1, ESR1, SLC13A2, FAM13A, ERC1, USF3, ASAP3, AC013286.1, ANKRD36, TAF1, ZNF644, MYO6, RC3H1, TDRD5, JMJD1C, FCF1P3, REV3L, ARHGEF37, COPA
